NKX2-4 (NK2 homeobox 4)
Homo sapiens, ChEA3 tissue library, skin

Content: genes co-expressed with the factor in samples of this tissue

Co-expressed genes (300):
MAGEA2B, GATA4, PNMA5, MAGEA1, ELOVL2, MAGEA2, CTAG1B, CTAG1A, MAGEA3, CSAG3, NKX2-5, CSAG4, MNX1, MAGEA12, RP11-496I2.5, RNASE1, LA16C-60H5.7, HOXD13, RP11-415I12.2, AD000091.3, XAGE1A, DSCR4, XAGE1B, TOMM20, E2F6P4,
RPS2, CT45A5, SSX2B, CSAG1, PRDM13, LHX1, CT45A1, POU4F1, FBXL21P, PNMA8A, CSAG2, AK2, MAGEA6, CPN1, CT45A3, HOMER2P1, MAGEA11, CT45A6, CDX2, PAGE5, TBX20, BARHL2, HMX1, MAGEA4, C19orf81,
CDC25A, MAGEB2, SLC25A24P2, CT45A10, DARS2, HBE1, SPANXA1, SPANXA2, RP11-761N21.2, GBX1, HEY1, RP3-406C18.2, IQCJ-SCHIP1, LBX1, NKX3-2, HOXB9, HNRNPA1, DUXAP8, DHFR, CBX3, RP11-341D18.5, RPL39, HNRNPA2B1, EIF3C, PARP1,
CTD-2287O16.3, RHOXF1P3, SHISA8, CTB-52I2.4, MANEAL, PCDHB6, C1QL4, SERBP1, CKS1BP3, EXO1, CRYGD, NUP133, OR5J2, UBBP4, LRFN1, PAGE2, ITLN1, AMOT, CGB2, SOHLH2, IGHVII-44-2, CTB-60B18.15, TENT5D, UCHL5, RPS4X,
GSTM3P1, HSP90AA1, TEX36, CT45A7, NBPF6, GALNT13, SPDYC, ZCCHC12, RP11-388K12.3, RNF138, TAS2R2, RADX, MAZ, PDX1, HMGA1P1, TMPRSS15, DSCR8, NUCLEOLIN, RPL6, P2RX2, SPINK2, RP6-24A23.6, OR51B5, RPSA, CTB-60B18.17,
CCT4, HMGN2P3, NCAPD3, NELL1, ANP32A, ZNF768, CSPG5, DTL, QRFPR, UBA2, NKX6-1, MGAT2P2, NKRF, SNX10, HAUS6, NBEAP3, RPS7, C1QBP, GLO1, USP1, HDAC1, IRS4, NKX2-2, ARL14EPL, HSPD1,
NPM1, FBL, CTC-273B12.7, OR2W3, RPRM, RUMY2, RP11-345F18.1, RBBP4, HPCAL4, CCT3, PPP1R8, CDC7, EPHA6, CGB8, PTGES3, PPIAP9, DIPK1B, PRMT6, SLAIN1, RUMY4, PRPF19, HSPE1P3, IARS2, SMIM45, HOXB4,
COQ8A, NAA11, NUP205, EIF5A, EPHA7, UBE2SP2, OR9G9, HSP90AB1, NONO, OR4C6, SLC6A15, FOXRED2, GPC5, DHX30, CERS1, ASPNAT, CTB-60B18.6, WT1, RAC3, OR51B4, RP11-218E15.1, SRSF9, IGLVIVOR22-1, RNF40, RBBP7,
MCM4, RP11-326I11.1, DHX9, KHDRBS1, NCAPG2, EEF1G, SLC25A13, FEN1, MCIDAS, RPRD1A, OR8G5, PGK1, PODXL2, PDXP, HMX3, CHML, ZNF703, CYP4F34P, CDT1, NUCKS1, SCML2P1, HNRNPU, SMC1A, RHOXF1P1, DSCC1,
FTSJ3, HMGN1, RP11-146E13.5, PAICS, RP11-159J3.1, ESX1, RP11-347H15.5, MCM7, RPL24, PCDHB17P, WBP11, ALKAL1, RPL4, CACYBP, UQCRH, KHSRP, RP11-529P9.1, MCM2, RP11-60C6.5, UTS2R, NRGN, AATF, YWHAE, ANP32AP1, SAGE1,
HMCN1, AC005740.3, PRPS1, BCOR, RPS9, FUZ, RFC5, RUMY3, RUMY1, CT83, PPP1CC, CRHR1, NUDT21, MIEF1, ATP6V0E2, HOXA5, EEF2, TEX19, PHF6, CHERP, HNRNPAB, MGAT2P1, SEPHS2, MYBL2, TAF15,
LPGAT1, CALCB, TMPO, HPRT1, AIFM1, RP11-57A19.4, MAGOH, LIN9, CCDC181, IGKV1-32, FANCI, CDV3P1, LRPAP1, B4GAT1, RPA1, HOXB6, CSNK1E, HNRNPM, CD70, HNRNPLP1, CCT7, SF3A1, CBX1P4, PYCR2, GTSF1
